Bryant-Li-Bhoj neurodevelopmental syndrome
Rattus norvegicus, Alliance of Genome Resources disease annotations

An autosomal dominant intellectual developmental disorder that is characterized by developmental delay / intellectual disability (typically in the severe range) and nonspecific craniofacial abnormalities.

Identifier: DOID:0051010
Parent terms: is a autosomal dominant intellectual developmental disorder
Child terms with annotated genes: Bryant-Li-Bhoj neurodevelopmental syndrome 1 (1); Bryant-Li-Bhoj neurodevelopmental syndrome 2 (1)
Evidence codes: IEA electronic annotation

Associated genes (9):
- H3c1 (H3 clustered histone 1): implicated via orthology, IEA based on HHT1 (Sce), HHT2 (Sce)
- H3c10 (H3 clustered histone 10): implicated via orthology, IEA based on HHT1 (Sce), HHT2 (Sce)
- H3c15 (H3 clustered histone 15): implicated via orthology, IEA based on HHT1 (Sce), HHT2 (Sce)
- H3cl (H3 clustered histone like): implicated via orthology, IEA based on HHT1 (Sce), HHT2 (Sce)
- H3f3a (H3.3 histone A): implicated via orthology, IEA based on HHT1 (Sce), HHT2 (Sce)
- H3f3a-ps9 (H3.3 histone A, pseudogene 9): implicated via orthology, IEA based on HHT1 (Sce), HHT2 (Sce)
- H3f3b (H3.3 histone B): implicated via orthology, IEA based on HHT1 (Sce), HHT2 (Sce)
- H3f3bl2 (H3.3 histone B like 2): implicated via orthology, IEA based on HHT1 (Sce), HHT2 (Sce)
- H3f3c (H3 histone, family 3C): implicated via orthology, IEA based on HHT1 (Sce), HHT2 (Sce)
